Organism: Homo sapiens
Source: miEAA, miRTarBase mature

microRNAs (1):
- hsa-miR-1301-3p

microRNA set: CCNH
